Organism: Danio rerio
Source: ZFIN single-gene phenotypes, by affected structure or process
Aspect: biological process

Genes whose perturbation gives this phenotype (6):
- ret (ret proto-oncogene receptor tyrosine kinase): (process quality) ret<hu2846/hu2846> ZDB-PUB-110517-3
- pax3b (paired box 3b): (decreased process quality) zf13Tg + MO1-pax3b ZDB-PUB-130709-61; (decreased process quality) WT + MO1-pax3b ZDB-PUB-130709-61; (decreased process quality) WT + MO2-pax3b ZDB-PUB-130709-61
- gfra3 (GDNF family receptor alpha 3): (process quality) gfra3<hh024/hh024> ZDB-PUB-110517-3
- edn1 (endothelin 1): (decreased process quality) edn1<tf216b/tf216b> ZDB-PUB-000824-27
- artnb (artemin b): (process quality) WT + MO1-artnb ZDB-PUB-110517-3
- rnf2 (ring finger protein 2): (decreased process quality) rnf2<ibl31/ibl31> ZDB-PUB-130927-13; (decreased process quality) rnf2<ibl30/ibl30> ZDB-PUB-130927-13

Phenotype: branchiomeric skeletal muscle development
The process whose specific outcome is the progression of the branchiomeric skeletal muscle over time, from its formation to the mature structure. The branchiomeric muscle is derived from cranial mesoderm and controls facial expression, pharyngeal and laryngeal function, operating the jaw. The muscle begins its development with the differentiation of the muscle cells and ends with the mature muscle. Branchiomeric muscles of mammals correspond to the gill musculature of fish.
Identifier: GO:0014707
Parent terms: is a muscle organ development; is a skeletal muscle tissue development
